# Tenorio Syndrome

Organism: Homo sapiens
Source: Rat Genome Database disease ontology annotations
Evidence codes: IAGP association of genotype and phenotype

A syndrome characterized by overgrowth, macrocephaly, and intellectual disability. (OMIM)

Genes annotated directly (1):
- RNF125 (ring finger protein 125): IAGP from ClinVar; IAGP from OMIM; IAGP from ClinVar PMID:25196541; 2 more

Identifier: DOID:9000905
Synonyms: OVERGROWTH, MACROCEPHALY, AND INTELLECTUAL DISABILITY SYNDROME; RNF125-RELATED CONDITION; TNORS
Parent terms: is a intellectual disability; is a syndrome; is a Macrocephaly; is a Gigantism
